Disease: Miller-Dieker syndrome
Species: Homo sapiens
Database: Orphanet rare diseases and associated genes
Description: A rare contiguous gene deletion syndrome of chromosome 17p13.3 characterized by classical lissencephaly, distinct facial dysmorphism, seizures and severe to profound intellectual disability. Additional congenital malformations can be part of the condition.
Identifier: ORPHA:531
Parent terms: is a Classic lissencephaly; is a Partial deletion of the short arm of chromosome 17 syndrome; is a Chromosomal anomaly with epilepsy as a major feature

Associated genes (3):
- YWHAE (tyrosine 3-monooxygenase/tryptophan 5-monooxygenase activation protein epsilon): role in the phenotype, PMID:19584063
- PAFAH1B1 (platelet activating factor acetylhydrolase 1b regulatory subunit 1): role in the phenotype, PMID:12621583
- HIC1 (HIC ZBTB transcriptional repressor 1): candidate gene tested, (not yet assessed) PMID:10072440 PMID:10655551
